# Formation of Fibrin Clot (Clotting Cascade)

Organism: Homo sapiens
Source: Harmonizome dataset Reactome Pathways 2024
Set type: pathway
Association: protein-pathway associations from curated pathways
Measurement: association by literature curation

Genes (39):
F5, A2M, F13B, F12, SERPING1, GP5, SERPINA5, PROS1, GP9, PROC, F2R, PRCP, GP1BA, CD177, PROCR, F2, KLKB1, F11, KNG1, SERPIND1, F13A1, FGG, PF4, SERPINC1, THBD,
F9, TF, PRTN3, F10, GP1BB, TFPI, FGB, F7, SERPINE2, FGA, F8, VWF, C1QBP, PF4V1

Link: https://reactome.org/PathwayBrowser/#/R-HSA-140877
